# GTP-dependent protein kinase activity

Organism: Bos taurus
Source: Gene Ontology annotations
Aspect: molecular function
Evidence codes: IEA electronic annotation

GTP dependent catalysis of the reaction: ATP + a protein serine/threonine = ADP + protein serine/threonine phosphate.

Genes annotated directly (1):
- LRRK2 (leucine rich repeat kinase 2): enables, IEA

Identifier: GO:0034211
Parent terms: is a protein serine/threonine kinase activity
